GO0006959 humoral immune response
Homo sapiens, miEAA, miRWalk GO mature

microRNAs (90):
hsa-let-7a-5p, hsa-let-7b-5p, hsa-let-7c-5p, hsa-miR-1-3p, hsa-miR-101-3p, hsa-miR-103a-3p, hsa-miR-106a-5p, hsa-miR-106b-5p, hsa-miR-107, hsa-miR-1180-3p, hsa-miR-122-5p, hsa-miR-1229-3p, hsa-miR-124-3p, hsa-miR-125b-5p, hsa-miR-1296-5p, hsa-miR-130b-5p, hsa-miR-132-3p, hsa-miR-136-5p, hsa-miR-142-3p, hsa-miR-143-3p, hsa-miR-145-5p, hsa-miR-148a-3p, hsa-miR-149-5p, hsa-miR-153-3p, hsa-miR-155-5p,
hsa-miR-15a-5p, hsa-miR-15b-5p, hsa-miR-16-5p, hsa-miR-17-5p, hsa-miR-181a-5p, hsa-miR-181b-5p, hsa-miR-181c-5p, hsa-miR-181d-5p, hsa-miR-182-5p, hsa-miR-183-5p, hsa-miR-18a-3p, hsa-miR-192-5p, hsa-miR-193b-3p, hsa-miR-195-5p, hsa-miR-196a-5p, hsa-miR-196b-5p, hsa-miR-19a-3p, hsa-miR-200b-3p, hsa-miR-200c-3p, hsa-miR-203a-3p, hsa-miR-204-5p, hsa-miR-20a-3p, hsa-miR-20a-5p, hsa-miR-21-5p, hsa-miR-215-5p,
hsa-miR-223-3p, hsa-miR-24-2-5p, hsa-miR-24-3p, hsa-miR-25-3p, hsa-miR-26a-5p, hsa-miR-26b-5p, hsa-miR-27b-3p, hsa-miR-296-3p, hsa-miR-296-5p, hsa-miR-29a-3p, hsa-miR-29b-3p, hsa-miR-29c-3p, hsa-miR-324-3p, hsa-miR-326, hsa-miR-331-3p, hsa-miR-335-5p, hsa-miR-346, hsa-miR-34a-5p, hsa-miR-34b-3p, hsa-miR-34b-5p, hsa-miR-34c-5p, hsa-miR-365a-3p, hsa-miR-373-3p, hsa-miR-375-3p, hsa-miR-409-3p,
hsa-miR-429, hsa-miR-449a, hsa-miR-451a, hsa-miR-455-3p, hsa-miR-615-3p, hsa-miR-630, hsa-miR-671-5p, hsa-miR-7-5p, hsa-miR-744-5p, hsa-miR-760, hsa-miR-9-5p, hsa-miR-92a-3p, hsa-miR-92b-5p, hsa-miR-96-5p, hsa-miR-98-5p
